Gene set: NCI-H1666
Species: Homo sapiens
Database: Enrichr library DepMap CRISPR GeneDependency CellLines 2023
Set type: genes whose CRISPR knockout reduces the fitness of a cancer cell line
Resource: https://depmap.org/

Genes (231):
BARHL2, RARS2, ZFP36L2, GOLGA8N, TFPT, KATNB1, AHCYL1, MED15, CACNB3, KLF5, FADD, LAMTOR4, ICE2, RFFL, NDE1, WAC, ZNF143, MED19, ATIC, NR3C1, RRAGA, MRE11, DNAJC19, PCNP, UMPS,
CHD8, ABHD17A, COXFA4, RNF14, METTL15, CDCA3, CXXC1, RBM10, NAA40, RAB7A, CDC25B, MED24, DCTN1, CD2BP2, INTS13, SINHCAF, KRTAP19-3, DROSHA, TIMM8A, WAPL, COG7, TAF1D, PPP6R3, OR10C1, KRABD5,
STEEP1, BAP1, BET1, C18ORF21, SPNS1, FRG2C, PTGES3, MYBL2, ZBTB12, MDM2, KAT7, AGAP9, PPME1, ATP23, CNN2, CHKA, CDK6, PIGH, TPRKB, CTAGE9, VCPIP1, VEZT, STXBP3, UBE2H, SSBP3,
MICOS10, SDHAF2, NRBF2, SUZ12, LRRC37A3, CACYBP, FDFT1, TSLIG3B, TMSB10, ARHGEF7, ADH5, SETD2, ASH2L, PABIR1, PEF1, EAF1, NFRKB, RRAGC, STAMBP, GJA3, HOXC10, H3-3B, KRT18, SLC25A41, ENO1,
ZNF706, NASP, HAPLN2, C1D, DUXA, IGF1R, TSC22D2, JUNB, NSRP1, OR2L5, ITGA3, YJEFN3, UAP1, TP63, PAK2, DDA1, SGPP1, RND1, ZNF273, UTP14A, PSME3, OST4, RHOC, YEATS2, NSMCE1,
ATP5MG, EFR3A, CBX1, IRS2, STX4, RAB10, KCNA10, MGA, VPS16, TOX4, H2AC8, APC, ESRRA, EGFR, CNOT2, DUOXA1, INHBE, FOS, MED25, NUTM2A, ELOF1, AQP7, UBB, MIMS1, HAPSTR1,
BRD7, PPP2R2A, RBIS, SNRNP48, KEAP1, CHTF8, PDCL3, TUBB4B, CEP131, MED7, TSC2, POM121, SHLD2, TAF13, CYP4F11, ZC3H13, KCNJ9, NFE2L3, SLC4A7, RHPN1, CUL2, ATXN10, SCG5, NUP35, BTAF1,
PIK3CA, TIPARP, MED10, PTP4A1, MBTD1, RNF25, WDR26, ANKRD49, EPC1, KMT2D, RNF40, SYNCRIP, HNRNPA1, MTHFD1, PFAS, FANCI, DICER1, NAA35, RTTN, CA5A, GPAT2, NSMCE2, C9orf78, CAD, MAEA,
CDH1, IMMT, FLII, PIK3R4, SMS, HUS1, GART, THRAP3, AMY2A, COG2, NPEPPS, TWF1, JMJD6, INTS14, FPGS, COG4, SPAG5, BRAT1, PRDM10, TFAP4, IGF2BP2, DPY19L2, DPY30, RHOA, FOXM1,
H2BC3, CRTC2, DNAJB6, TSC1, NACA2, INTS15
